RP5-1142A6.7
Homo sapiens, miEAA, NPInter mature

microRNAs (10):
- hsa-miR-346
- hsa-miR-378a-5p
- hsa-miR-378b
- hsa-miR-378c
- hsa-miR-378d
- hsa-miR-378e
- hsa-miR-378f
- hsa-miR-378h
- hsa-miR-378i
- hsa-miR-422a
